MP:0002546 mydriasis
Mus musculus, Enrichr library MGI Mammalian Phenotype 2017

Set type: genes associated with a phenotype

Genes (18):
Bmp4, Chrm3, Chrna3, Emc8, Fgf7, Flna, Foxc1, Grm6, Jmjd1c, Lgr4, Mitf, Ncald, Nrg1, Nxn, Pax6, Pdc, Sdc4, Smoc1
